Organism: Homo sapiens
Source: Harmonizome dataset DISEASES Text-mining Gene-Disease Association Evidence Scores
Set type: disease
Association: gene-disease associations from automated text-mining of biomedical literature
Measurement: association by text-mining

Genes (16):
- GNRH1 (gonadotropin releasing hormone 1)
- MGAM (maltase-glucoamylase)
- SP6 (Sp6 transcription factor)
- POMC (proopiomelanocortin)
- FLCN (folliculin)
- TPH1 (tryptophan hydroxylase 1)
- LRP5 (LDL receptor related protein 5)
- CAMP (cathelicidin antimicrobial peptide)
- PRL (prolactin)
- PGR (progesterone receptor)
- COMT (catechol-O-methyltransferase)
- PLA2G1B (phospholipase A2 group IB)
- NR3C1 (nuclear receptor subfamily 3 group C member 1)
- SHBG (sex hormone binding globulin)
- CRH (corticotropin releasing hormone)
- AVP (arginine vasopressin)

Set: premenstrual tension
